Organism: Mus musculus
Source: MSigDB 2026.2.Mm, Mammalian Phenotype Ontology

Members (10):
Ptgs2, Ptger3, Il1b, Il6, Il1r1, Pzp, Ptger1, Cckbr, Trpv1, Ucp1

Gene list: MP_IMPAIRED_FEBRILE_RESPONSE
reduced or absent febrile response to exogenous or endogenous pyrogens
Exact source: MP:0003829
